# Lactic Aciduria

Organism: Homo sapiens
Source: Harmonizome dataset DisGeNET Gene-Phenotype Associations
Set type: phenotype
Association: gene-phenotype associations curated from genetic association studies
Measurement: genetic association by data aggregation from genome-wide association and other genetic association studies

Genes (8):
- MT-ND1 (mitochondrially encoded NADH dehydrogenase 1)
- MT-ND2 (mitochondrially encoded NADH dehydrogenase 2)
- MT-ND4 (mitochondrially encoded NADH dehydrogenase 4)
- MT-ND6 (mitochondrially encoded NADH dehydrogenase 6)
- LDHD (lactate dehydrogenase D)
- MT-ND3 (mitochondrially encoded NADH dehydrogenase 3)
- MT-ND5 (mitochondrially encoded NADH dehydrogenase 5)
- MT-ATP6 (mitochondrially encoded ATP synthase 6)

Link: https://www.disgenet.org/browser/0/1/0/C1855552
